Organism: Homo sapiens
Source: ChEA3 tissue library, breast
Content: genes co-expressed with the factor in samples of this tissue

Co-expressed genes (300):
MTFP1, NHP2, PRELID1, POP7, ADISSP, ALYREF, MRPS34, SNRPD2, RRP36, ECHS1, EIPR1, MRPS2, SLX9, EMC6, BCL2L12, PSMC3, HIGD2A, MRPL12, CDCA4, COX8A, PPP1R14B, MRPL28, H2AX, DTYMK, RPS10,
NDUFB7, NPM3, MTLN, MRPS12, EXOSC5, TMEM160, SAC3D1, NDUFB10, YDJC, SNRPC, COA4, NDUFB11, SEC61B, SDHAF1, C11orf98, UBE2M, LSM2, DNPH1, SSNA1, ISOC2, C19orf53, RPS2, RPL35, DNAJC9, PAFAH1B3,
POLR2I, NME2, MRPL54, RPL26L1, FIBP, FKBPL, PPP1CA, MRPL23, MRPS18A, MAIP1, RNASEH2A, ASF1B, PPM1G, BUD31, STRA13, CCT7, MPG, RUVBL2, CCDC85B, OVCA2, LRR1, PRADC1, DCTPP1, TOMM40, TMEM147,
TEN1, SIVA1, ZNF593, UBE2C, PSMB6, AURKB, PSMB5, NOP16, KLHDC3, TK1, TMEM177, THOC3, PSRC1, BNIP1, PRMT1, RNF181, MRPL9, CHCHD3, TACO1, RFC2, RPS19BP1, NAA38, AP1S1, H2AZ1, NTHL1,
MIF, MRM3, CKS1B, UROS, HMBS, SPR, COQ2, SAE1, HNRNPAB, PHF5A, PPIH, MZT2B, BOLA2B, MRPL11, EEF1B2, MCRS1, PRPF31, ERH, EMC9, SNRNP25, C1QBP, TOMM6, IMP4, LAGE3, WDR83OS,
CYC1, UNG, NT5C, BANF1, TMED1, DTD1, ECSIT, SLC25A11, SURF2, MRPL53, PFN1, NDUFAF8, ZDHHC12, TIMCC, UQCC4, USP39, RANBP1, NDUFA13, ZNHIT2, CDK4, DDT, UFSP1, AP2S1, SRSF9, ADRM1,
PSMG2, MRPL4, EDF1, TMEM256, HDHD5, PDAP1, CENPA, CDCA5, AIP, MCM7, BOD1, ARPC1A, FEN1, GLRX2, PDCL3, RITA1, RPL18A, COPE, CDC45, CDKN3, RP11-104G3.2, MRPL16, CENPO, SNRPB, LYSET,
SNRPA, PPIL1, CCNQ, POLE3, DDX49, CLIC1, POC1A, AKR7A2, PDCD5, MRPS7, MRPL43, POLD2, NCAPH, GET3, RPL18, CDK5, TPI1, CCT4, NEDD8, WDR5, EIF4A1, GTF3A, MRPS24, NUDT8, UXT,
SLBP, ARL6IP4, RPS19, ZDHHC16, ATP5MC1, MCM2, STK32C, NICOL1, NME1, KIFC1, RPS17, SNRPE, SF3B6, PSMD8, BAX, IFRD2, FARSA, ARMC6, CENPN, TSR3, PDCD2L, CHCHD4, AURKAIP1, GRPEL1, FAU,
PLK4, TBCB, PXMP2, ALKBH2, EIF6, EIF5A, UBE2T, RCC1, COX5A, CCNA2, NAA10, REXO4, ENDOG, CSTF2, C1orf53, CDC26, TAF11, RPS21, AIMP2, BRMS1, POLR2J, WDR54, CENPH, GAPDH, RPL29,
KNSTRN, MCAT, UBAC1, NDUFAB1, FAM174C, AAMP, PLK1, SPINDOC, TUBA1C, SAP30, PSMB7, EEF2KMT, FLYWCH2, DUSP12, DRAP1, LMNB1, TMEM11, FIS1, SKA3, ENOPH1, KTI12, TRIR, AURKA, MRM2, HMGN2,
RPS18, TRMO, AHSA1, CKS2, MRPS26, PRR7, PUSL1, RPL10A, SUMO3, ENTR1, TIMM23, FAM32A, COMMD5, MRPL34, VPS25, RAN, TBCC, MYL6B, DCLRE1B, PBDC1, RPLP0, PHB1, HSPBP1, HSD17B10, MYBL2

Transcription factor: ZNF511 (zinc finger protein 511)
